akt2
Homo sapiens, Harmonizome dataset GeneRIF Biological Term Annotations

v-akt murine thymoma viral oncogene homolog 2. This gene is a putative oncogene encoding a protein belonging to a subfamily of serine/threonine kinases containing SH2-like (Src homology 2-like) domains. The gene was shown to be amplified and overexpressed in 2 of 8 ovarian carcinoma cell lines and 2 of 15 primary ovarian tumors. Overexpression contributes to the malignant phenotype of a subset of human ductal pancreatic cancers. The encoded protein is a general protein kinase capable of phophorylating several known proteins. [provided by RefSeq, Jul 2008] (NCBI Entrez Gene Database, 208)

Set type: biological term
Association: gene-biological term associations from literature-supported statements describing functions of genes
Measurement: association by literature curation

Genes (64):
MIR184, GYS1, STAT3, RPS7, RHOBTB2, SNAI1, PCBP1, MIRLET7B, SFRP5, MIR203A, FOXO3, DLX5, GRM1, PDPK1, VIM, CDKN1A, TWIST1, SLC6A3, ERBB2, SPHK1, MTOR, PIK3R1, RPS6KB1, GAPDH, PIK3CA,
AKT3, GLI1, MIR302B, EIF4EBP1, MIRLET7G, TGFBR1, ESR2, MAP3K11, CDH1, ANKRD2, BIRC5, PGR, CDKN2A, PTK2, MIR708, GSK3B, FOXO1, MAP3K4, ESR1, PAK1, BCL2, CREB1, RAC1, AKT1, DAB2,
KRT18, MYCN, AKT2, PIK3CG, MAP3K5, FSHR, SH3RF1, ASAH1, PRKCD, IRS2, CCNA1, PTEN, IRS1, TNF
